Factor: RARA (retinoic acid receptor alpha) (part 6 of 8)
Species: Homo sapiens
Database: GTRD 20.06
Method: at least one ChIP-seq meta-cluster of the factor in the promoter, -1000 to +100 bp from the transcription start site

Bound genes, continued:
LRBA-AS1, LRCH1, LRCH3, LRCH4, LRCOL1, LRFN2, LRFN3, LRFN4, LRFN5, LRG1, LRGUK, LRIF1, LRIG1, LRIG2, LRIG2-DT, LRIG3, LRIG3-DT, LRMDA, LRP1, LRP1-AS, LRP10, LRP11, LRP11-AS1, LRP12, LRP2,
LRP2BP, LRP3, LRP4, LRP4-AS1, LRP5, LRP5L, LRP6, LRP8, LRPAP1, LRPPRC, LRR1, LRRC1, LRRC14, LRRC17, LRRC20, LRRC23, LRRC25, LRRC27, LRRC28, LRRC3, LRRC3-DT, LRRC31, LRRC32, LRRC34, LRRC36,
LRRC37A11P, LRRC37A3, LRRC37A5P, LRRC37A6P, LRRC37B, LRRC4, LRRC40, LRRC41, LRRC42, LRRC45, LRRC46, LRRC47, LRRC49, LRRC4B, LRRC4C, LRRC51, LRRC56, LRRC57, LRRC58, LRRC59, LRRC61, LRRC63, LRRC7, LRRC70, LRRC71,
LRRC74B, LRRC75B, LRRC77P, LRRC8A, LRRC8B, LRRC8C, LRRC8C-DT, LRRC8D, LRRC8E, LRRC9, LRRCC1, LRRD1, LRRFIP1, LRRFIP2, LRRIQ3, LRRK1, LRRK2, LRRN1, LRRTM1, LRRTM3, LRRTM4-AS1, LRSAM1, LRTM2, LRWD1, LSAMP,
LSG1, LSM1, LSM10, LSM11, LSM12, LSM14A, LSM14B, LSM2, LSM3, LSM4, LSM5, LSM6, LSM7, LSM8, LSMEM2, LSP1, LSP1P4, LSR, LSS, LST1, LTA, LTA4H, LTAP1, LTB4R, LTBP1,
LTBP2, LTBP3, LTBP4, LTBR, LTC4S, LTF, LTK, LTN1, LTO1, LTV1, LUC7L, LUC7L2, LUC7L3, LUCAT1, LURAP1, LURAP1L-AS1, LUZP1, LVRN, LXN, LY6E, LY6G5C, LY6G6D, LY6K, LY6S-AS1, LY86,
LY9, LYAR, LYL1, LYN, LYNX1, LYPD1, LYPD2, LYPD3, LYPD4, LYPD5, LYPD6B, LYPLA1, LYPLA2, LYPLAL1, LYPLAL1-DT, LYRM1, LYRM2, LYRM4, LYRM9, LYSET, LYSMD1, LYSMD2, LYSMD3, LYSMD4, LYST,
LYVE1, LYZ, LZIC, LZTFL1, LZTR1, LZTS1, LZTS1-AS1, LZTS2, LZTS3, M1AP, M6PR, MAB21L3, MAB21L4, MACC1, MACC1-AS1, MACF1, MACIR, MACO1, MACROD1, MACROH2A1, MAD1L1, MAD2L1, MAD2L1BP, MAD2L2, MADCAM1,
MADD, MAEA, MAEL, MAF, MAF1, MAFB, MAFF, MAFG, MAFG-AS1, MAFK, MAG, MAGEF1, MAGI1, MAGI1-IT1, MAGI2, MAGI2-AS3, MAGI3, MAGIX, MAGOH, MAGOH-DT, MAGOHB, MAGT1, MAIP1, MAJIN, MAK,
MAK16, MALAT1, MALRD1, MALSU1, MALT1, MAMDC2, MAMDC4, MAML1, MAML2, MAML3, MAMLD1, MAMSTR, MAN1A1, MAN1A2, MAN1B1, MAN1B1-DT, MAN1C1, MAN2A1, MAN2A2, MAN2B1, MAN2B2, MAN2C1, MANBA, MANBAL, MANEA,
MANEA-DT, MANEAL, MANF, MANSC1, MAOA, MAOB, MAP1A, MAP1B, MAP1LC3B, MAP1LC3B2, MAP1S, MAP2, MAP2K1, MAP2K2, MAP2K3, MAP2K4, MAP2K4P1, MAP2K5, MAP2K5-DT, MAP2K7, MAP3K1, MAP3K10, MAP3K11, MAP3K12, MAP3K13,
MAP3K14, MAP3K15, MAP3K19, MAP3K2, MAP3K2-DT, MAP3K20, MAP3K20-AS1, MAP3K21, MAP3K3, MAP3K4, MAP3K4-AS1, MAP3K5, MAP3K6, MAP3K7, MAP3K7CL, MAP3K8, MAP3K9, MAP3K9-DT, MAP4, MAP4K1, MAP4K2, MAP4K3, MAP4K3-DT, MAP4K4, MAP4K5,
MAP6, MAP6D1, MAP7, MAP7-AS1, MAP7D1, MAP7D3, MAPDA, MAPK1, MAPK11, MAPK12, MAPK13, MAPK14, MAPK15, MAPK1IP1L, MAPK3, MAPK6, MAPK6-DT, MAPK7, MAPK8, MAPK8IP1, MAPK8IP2, MAPK8IP3, MAPK9, MAPK9-DT, MAPKAP1,
MAPKAPK2, MAPKAPK3, MAPKAPK5, MAPKAPK5-AS1, MAPKBP1, MAPRE1, MAPRE2, MAPRE3, MAPT, MAPT-IT1, MARCHF1, MARCHF10, MARCHF10-AS1, MARCHF11, MARCHF2, MARCHF3, MARCHF4, MARCHF5, MARCHF6, MARCHF6-DT, MARCHF7, MARCHF8, MARCHF9, MARCKS, MARCKSL1,
MARF1, MARK2, MARK2P12, MARK3, MARK4, MARS1, MARS2, MARVELD1, MARVELD2, MARVELD3, MASCRNA, MASP1, MASP2, MAST1, MAST2, MAST3, MAST4, MASTL, MAT1A, MAT2A, MAT2B, MATCAP1, MATCAP2, MATK, MATN1,
MATN1-AS1, MATN2, MATN3, MATR3, MAU2, MAVS, MAX, MAX-AS1, MAZ, MB, MB21D2, MBD1, MBD2, MBD3, MBD3L1, MBD4, MBD5, MBD6, MBIP, MBL2, MBLAC1, MBLAC2, MBNL1, MBNL1-AS1, MBNL2,
MBNL3, MBOAT1, MBOAT2, MBOAT4, MBOAT7, MBP, MBTD1, MBTPS1, MBTPS2, MC1R, MC5R, MCAM, MCAT, MCC, MCCC1, MCCC2, MCEE, MCEMP1, MCF2L, MCF2L2, MCFD2, MCHR1, MCHR2, MCIDAS, MCL1,
MCM10, MCM2, MCM3, MCM3AP, MCM3AP-AS1, MCM4, MCM5, MCM6, MCM7, MCM8, MCM8-AS1, MCM9, MCMBP, MCMDC2, MCOLN1, MCOLN2, MCPH1, MCPH1-DT, MCRIP1, MCRIP2, MCRS1, MCTP1, MCTP2, MCTS2, MCU,
MCUB, MCUR1, MDC1, MDFI, MDFIC, MDGA1, MDGA2, MDH1, MDH1B, MDH2, MDK, MDM2, MDM4, MDN1, MDP1, ME1, ME2, ME3, MEA1, MEAF6, MEAK7, MECOM, MECP2, MECR, MED1,
MED10, MED11, MED12, MED12L, MED13, MED13L, MED14, MED15, MED15P9, MED16, MED17, MED18, MED19, MED20, MED21, MED22, MED23, MED24, MED25, MED26, MED27, MED28, MED28-DT, MED29, MED30,
MED31, MED4, MED6, MED7, MED8, MED9, MEF2A, MEF2C, MEF2C-AS1, MEF2C-AS2, MEF2D, MEFV, MEG3, MEGF10, MEGF6, MEGF8, MEGF9, MEI1, MEIG1, MEIOB, MEIOC, MEIOSIN, MEIS1, MEIS2, MEIS3,
MELK, MELTF, MELTF-AS1, MEMO1, MEMO1P4, MEN1, MEOX1, MEP1A, MEPCE, MERTK, MESD, MESP1, MESP2, MEST, MESTIT1, MET, METAP1, METAP1D, METAP2, Metazoa_SRP, METRN, METRNL, METTL1, METTL13, METTL14-DT,
METTL15, METTL16, METTL17, METTL18, METTL21A, METTL22, METTL23, METTL24, METTL25, METTL25B, METTL26, METTL27, METTL2A, METTL2B, METTL3, METTL4, METTL5, METTL6, METTL8, METTL9, MEX3A, MEX3B, MEX3C, MEX3D, MFAP1,
MFAP3, MFAP4, MFF, MFF-DT, MFGE8, MFHAS1, MFN1, MFN2, MFNG, MFSD1, MFSD11, MFSD12, MFSD2A, MFSD2B, MFSD6, MFSD8, MGA, MGAT1, MGAT2, MGAT3, MGAT4A, MGAT4B, MGAT4D, MGAT5, MGAT5B,
MGC12916, MGC16275, MGLL, MGME1, MGMT, MGP, MGRN1, MGST1, MGST2, MGST3, MHENCR, MIA2, MIA2-AS1, MIA3, MIAT, MIATNB, MIB1, MIB2, MICA, MICAL1, MICAL2, MICAL3, MICALL1, MICALL2, MICB,
MICOS10, MICOS10-DT, MICOS13, MICU1, MICU2, MICU3, MID1, MID1IP1, MIDEAS, MIDEAS-AS1, MIDN, MIEF1, MIEF2, MIEN1, MIER1, MIER2, MIER3, MIF, MIF4GD, MIF4GD-DT, MIGA1, MIGA2, MIIP, MILIP, MILR1,
MIMS1, MIMS2, MINAR1, MINCR, MINDY1, MINDY2, MINDY2-DT, MINDY3, MINDY4, MINDY4B, MINK1, MINPP1, MIOS, MIOX, MIP, MIPEP, MIPEPP3, MIPOL1, MIR1-1HG, MIR100HG, MIR101-2, MIR106AHG, MIR1203, MIR1207, MIR1208,
MIR1224, MIR1227, MIR1228, MIR124-1HG, MIR1245B, MIR1250, MIR1260A, MIR1268B, MIR1272, MIR1273C, MIR128-1, MIR1284, MIR1302-3, MIR1302-8, MIR130AHG, MIR132, MIR1343, MIR135A1, MIR135B, MIR141, MIR142HG, MIR145, MIR1470, MIR148A, MIR148B,
MIR149, MIR150, MIR152, MIR153-1, MIR1538, MIR155HG, MIR17HG, MIR181A2HG, MIR182, MIR190A, MIR191, MIR1915, MIR1915HG, MIR193A, MIR193BHG, MIR194-2HG, MIR199A2, MIR199B, MIR200A, MIR200B, MIR200C, MIR200CHG, MIR202HG, MIR205HG, MIR208A,
MIR210, MIR210HG, MIR211, MIR2113HG, MIR212, MIR219A1, MIR219A2HG, MIR223HG, MIR22HG, MIR23A, MIR27A, MIR300, MIR301B, MIR302A, MIR302C, MIR302CHG, MIR302D, MIR30C1, MIR3124, MIR3130-2, MIR3131, MIR3135A, MIR3142, MIR3142HG, MIR3143,
MIR3150BHG, MIR3151, MIR3153, MIR3154, MIR3155A, MIR3161, MIR3165, MIR3166, MIR3168, MIR3174, MIR3176, MIR3178, MIR3180-4, MIR3180-5, MIR3181, MIR3188, MIR3190, MIR3195, MIR3197, MIR3202-2, MIR320A, MIR324, MIR325HG, MIR339, MIR33B,
MIR345, MIR34AHG, MIR34C, MIR3613, MIR3621, MIR3622B, MIR3649, MIR3661, MIR3662, MIR3663, MIR3663HG, MIR3665, MIR367, MIR3678, MIR3680-1, MIR3680-2, MIR3681HG, MIR3684, MIR3685, MIR3692, MIR375, MIR378A, MIR378D2HG, MIR3909, MIR3912,
MIR3913-1, MIR3923, MIR3926-2, MIR3936HG, MIR3939, MIR3945, MIR3976HG, MIR4257, MIR4259, MIR4265, MIR4270, MIR4280, MIR4281, MIR4289, MIR429, MIR4291, MIR4300HG, MIR4309, MIR4317, MIR4322, MIR4323, MIR4421, MIR4422HG, MIR4425, MIR4429,
MIR4434, MIR4437, MIR4449, MIR4453HG, MIR4458HG, MIR4466, MIR4470, MIR4472-1, MIR4479, MIR4482, MIR4487, MIR4492, MIR449C, MIR4500HG, MIR4505, MIR4507, MIR4512, MIR4513, MIR4515, MIR4519, MIR4521, MIR4522, MIR4525, MIR4530, MIR4531,
MIR4537, MIR4538, MIR4632, MIR4634, MIR4638, MIR4645, MIR4656, MIR4664, MIR4665, MIR4669, MIR4672, MIR4673, MIR4674, MIR4692, MIR4699, MIR4705, MIR4706, MIR4710, MIR4727, MIR4729, MIR4733, MIR4733HG, MIR4734, MIR4736, MIR4740,
MIR4744, MIR4748, MIR4752, MIR4754, MIR4757, MIR4759, MIR4760, MIR4762, MIR4770, MIR4777, MIR4783, MIR4795, MIR4999, MIR5087, MIR5091, MIR5093, MIR5188, MIR5189, MIR5194, MIR524, MIR548AL, MIR548AQ, MIR548AW, MIR548F2, MIR548H2,
MIR548H4, MIR548L, MIR549A, MIR550B1, MIR5588, MIR5684, MIR5689HG, MIR5694, MIR5695, MIR5696, MIR570, MIR5707, MIR5708, MIR574, MIR5787, MIR584, MIR589, MIR600HG, MIR602, MIR6070, MIR6081, MIR6089, MIR609, MIR6090, MIR615,
MIR616, MIR618, MIR623, MIR638, MIR641, MIR646, MIR6499, MIR661, MIR662, MIR663B, MIR6718, MIR6722, MIR6735, MIR6737, MIR6753, MIR676, MIR6771, MIR6775, MIR6777, MIR6779, MIR6781, MIR6790, MIR6802, MIR6803, MIR6811,
MIR6813, MIR6815, MIR6816, MIR6821, MIR6823, MIR6832, MIR6853, MIR6860, MIR6864, MIR6871, MIR7-2, MIR7-3, MIR7-3HG, MIR7155, MIR759, MIR760, MIR762, MIR762HG, MIR770, MIR7845, MIR7850, MIR7973-1, MIR7974, MIR8052, MIR8078,
MIR8083, MIR9-1, MIR9-1HG, MIR9-3HG, MIR920, MIR933, MIR942, MIR95, MIR99AHG, MIRLET7I, MIRLET7IHG, MIS12, MIS18A, MIS18A-AS1, MIS18BP1, MISFA, MISO1, MISP, MISP3, MITD1, MITF, MIX23, MIXL1, MKI67, MKKS,
MKLN1, MKLN1-AS, MKNK1, MKNK1-AS1, MKNK2, MKRN1, MKRN2, MKRN3, MKS1, MKX, MLEC, MLF2, MLH1, MLH3, MLIP-IT1, MLKL, MLLT1, MLLT10, MLLT3, MLLT6, MLPH, MLST8, MLX, MLXIP, MLXIPL,
MLYCD, MMAB, MMACHC, MMADHC, MMD, MMEL1, MMEL1-AS1, MMGT1, MMP10, MMP11, MMP14, MMP15, MMP17, MMP19, MMP2, MMP20, MMP24OS, MMP25, MMP28, MMP3, MMP9, MMRN2, MMS19, MMS22L, MMUT,
MNAT1, MND1, MNMIP1, MNS1, MNT, MNX1, MOAP1, MOB1A, MOB1B, MOB2, MOB3A, MOB3B, MOB3C, MOB4, MOCOS, MOCS1, MOCS2, MOCS2-DT, MOCS3, MOGAT1, MOGAT3, MOGS, MOK, MON1A, MON1B,
MON2, MORC2, MORC2-AS1, MORC3, MORF4L1, MORF4L2, MORN1, MORN2, MORN5, MOSMO, MOSPD1, MOSPD2, MOSPD3, MOV10, MOV10L1, MPC1, MPC2, MPDU1, MPDU1-AS1, MPDZ, MPG, MPHOSPH10, MPHOSPH6, MPHOSPH8, MPHOSPH9,
MPI, MPIG6B, MPLKIP, MPND, MPO, MPP1, MPP2, MPP3, MPP7, MPPE1, MPPED2, MPRIP, MPST, MPV17, MPV17L2, MPZ, MPZL1, MPZL2, MRAS, MRC2, MRE11, MREG, MRFAP1, MRFAP1L1, MRFAP1L2,
MRGBP, MRGPRD, MRGPRF, MRGPRG-AS1, MRGPRX4, MRI1, MRM1, MRM2, MRM3, MRNIP, MRNIP-DT, MRO, MROCKI, MROH1, MROH2A, MROH3P, MROH5, MROH6, MROH7, MROH8, MRPL1, MRPL10, MRPL11, MRPL12, MRPL13,
MRPL14, MRPL15, MRPL16, MRPL17, MRPL18, MRPL19, MRPL2, MRPL20, MRPL20-AS1, MRPL21, MRPL23-AS1, MRPL24, MRPL27, MRPL28, MRPL3, MRPL30, MRPL32, MRPL33, MRPL34, MRPL35, MRPL36, MRPL37, MRPL38, MRPL39, MRPL4,
MRPL40, MRPL41, MRPL42, MRPL43, MRPL44, MRPL45, MRPL46, MRPL47, MRPL48, MRPL49, MRPL50, MRPL51, MRPL52, MRPL53, MRPL54, MRPL55, MRPL57, MRPL57P6, MRPL58, MRPL9, MRPS10, MRPS11, MRPS12, MRPS14, MRPS15,
MRPS16, MRPS17, MRPS18A, MRPS18B, MRPS18C, MRPS2, MRPS21, MRPS21P7, MRPS22, MRPS23, MRPS24, MRPS25, MRPS26, MRPS27, MRPS28, MRPS30, MRPS30-DT, MRPS31, MRPS31P5, MRPS33, MRPS34, MRPS35, MRPS5, MRPS6, MRPS7,
MRPS9, MRPS9-AS1, MRRF, MRS2, MRTFA, MRTFB, MRTO4, MS4A13, MS4A14, MS4A6A, MS4A7, MSANTD1, MSANTD2, MSANTD2-AS1, MSANTD3, MSANTD4, MSGN1, MSH2, MSH3, MSH5, MSH5-SAPCD1, MSH6, MSI1, MSI2, MSI2-AS1,
MSL1, MSL2, MSL3, MSL3P1, MSLN, MSMO1, MSMP, MSN, MSR1, MSRA, MSRB1, MSRB2, MSRB3, MSS51, MST1, MST1L, MST1R, MSTO1, MSX1, MSX2, MT-ATP6, MT-ATP8, MT-CO1, MT-CO2, MT-CO3,
MT-CYB, MT-ND1, MT-ND2, MT-ND3, MT-ND4, MT-ND4L, MT-ND5, MT-ND6, MT-RNR1, MT-RNR2, MT-TA, MT-TC, MT-TD, MT-TE, MT-TF, MT-TG, MT-TH, MT-TI, MT-TK, MT-TL1, MT-TL2, MT-TM, MT-TN, MT-TP, MT-TQ,
MT-TR, MT-TS1, MT-TS2, MT-TT, MT-TV, MT-TW, MT-TY, MT1A, MT1E, MT1F, MT1G, MT1H, MT1IP, MT1M, MT1X, MT2A, MT3, MTA1, MTA1-DT, MTA2, MTA3, MTAP, MTARC1, MTARC2, MTATP6P22,
MTBP, MTCH1, MTCH2, MTCL1, MTCL2, MTCL3, MTCO1P15, MTCO3P12, MTCO3P47, MTCP1, MTCYBP11, MTDH, MTERF1, MTERF2, MTERF3, MTERF4, MTF1, MTF2, MTFMT, MTFP1, MTFR1, MTFR1L, MTFR2, MTG1, MTG2,
MTHFD1, MTHFD1L, MTHFD2, MTHFD2L, MTHFR, MTHFS, MTHFSD, MTIF2, MTIF3, MTLN, MTM1, MTMR1, MTMR10, MTMR11, MTMR12, MTMR14, MTMR2, MTMR3, MTMR4, MTMR9, MTMR9LP, MTNAP1, MTND1P15, MTND3P17, MTND4LP17,
MTND4P28, MTND5P11, MTND5P19, MTND5P30, MTO1, MTOR, MTPAP, MTPN, MTR, MTRES1, MTREX, MTRF1, MTRF1L, MTRFR, MTRR, MTSS1, MTTP, MTURN, MTUS1, MTUS1-DT, MTX1, MTX2, MTX3, MUC1, MUC12,
MUC12-AS1, MUC15, MUC20, MUC3A, MUC5B, MUC6, MUL1, MUS81, MUSTN1, MUTYH, MVB12A, MVB12B, MVD, MVK, MVP, MX1, MX2, MXD1, MXD3, MXD4, MXI1, MXRA7, MXRA8, MYADM, MYADML,
MYB, MYBBP1A, MYBL1, MYBL2, MYBPC1, MYBPH, MYBPHL, MYC, MYCBP, MYCBP2, MYCBP2-AS1, MYCL, MYD88, MYDGF, MYEOV, MYF5, MYG1, MYH10, MYH11, MYH3, MYH7B, MYH9, MYH9-DT, MYL11, MYL12-AS1,
MYL12A, MYL12B, MYL3, MYL5, MYL6, MYL6B, MYL6B-AS1, MYLIP, MYLK, MYLK2, MYLK3, MYLK4, MYNN, MYO10, MYO15A, MYO15B, MYO16, MYO18A, MYO18B, MYO19, MYO1A, MYO1B, MYO1B-AS1, MYO1C, MYO1E,
MYO1F, MYO1G, MYO3A, MYO3B-AS1, MYO5A, MYO5B, MYO5C, MYO6, MYO7A, MYO7B, MYO9A, MYO9B, MYOCD, MYOCOS, MYOM1, MYOM2, MYOM3, MYORG, MYOZ3, MYPOP, MYRF, MYRFL, MYRIP, MYSM1, MYT1L,
MYZAP, MZB1, MZF1, MZT1, MZT2A, MZT2B, N4BP1, N4BP2, N4BP2L1, N4BP2L2, N4BP3, NAA10, NAA15, NAA16, NAA20, NAA25, NAA30, NAA35, NAA38, NAA40, NAA50, NAA50P2, NAA60, NAA80, NAAA,
NAALAD2, NAALADL1, NAALADL2, NAB1, NAB2, NABP1, NABP2, NACA, NACA2, NACA4P, NACAD, NACC1, NACC2, NADK, NADK2, NADSYN1, NAE1, NAGA, NAGK, NAGLU, NAGPA, NAGPA-AS1, NAGS, NAIF1, NAIP,
NALT1, NAMPT, NAMPT-AS1, NANOGP6, NANOGP8, NANOS1, NANOS3, NANP, NANS, NAP1L1, NAP1L4, NAPA, NAPB, NAPEPLD, NAPG, NAPRT, NARF, NARF-AS2, NARS1, NARS2, NARS2-AS1, NAT1, NAT10, NAT14, NAT8,
NAT9, NATD1, NAV1, NAV2, NAV2-AS3, NAV2-AS5, NAV3, NAXD, NAXE, NBAS, NBEA, NBEAL1, NBEAL2, NBEAP2, NBEAP4, NBN, NBPF1, NBPF11, NBPF12, NBPF14, NBPF15, NBPF19, NBPF25P, NBPF26, NBPF3,
NBPF9, NBR1, NBR2, NCALD, NCAM1, NCAM1-AS2, NCAM2, NCAPD2, NCAPD2P1, NCAPD3, NCAPG, NCAPG2, NCAPH, NCAPH2, NCBP1, NCBP2, NCBP2AS2, NCBP3, NCCRP1, NCDN, NCEH1, NCF2, NCF4, NCK1, NCK1-DT,
NCK2, NCKAP1L, NCKAP5-AS2, NCKAP5L, NCKIPSD, NCLN, NCMAP, NCOA1, NCOA2, NCOA3, NCOA4, NCOA5, NCOA6, NCOA7, NCOR1, NCOR2, NCR3LG1, NCS1, NCSTN, NDC1, NDC80, NDE1, NDEL1, NDFIP2, NDFIP2-AS1,
NDNF, NDOR1, NDRG1, NDRG2, NDRG3, NDRG4, NDST1, NDST2, NDST3, NDST4, NDUFA1, NDUFA10, NDUFA11, NDUFA12, NDUFA13, NDUFA2, NDUFA3, NDUFA5, NDUFA6, NDUFA6-DT, NDUFA7, NDUFA8, NDUFAB1, NDUFAB1P1, NDUFAF1,
NDUFAF2, NDUFAF3, NDUFAF4, NDUFAF5, NDUFAF6, NDUFAF7, NDUFAF8, NDUFB1, NDUFB10, NDUFB11, NDUFB2, NDUFB3, NDUFB4, NDUFB4P2, NDUFB4P8, NDUFB5, NDUFB6, NDUFB7, NDUFB8, NDUFB8P1, NDUFB9, NDUFC1, NDUFC2, NDUFC2-KCTD14, NDUFS1,
NDUFS2, NDUFS3, NDUFS4, NDUFS5, NDUFS6, NDUFS7, NDUFS8, NDUFV1, NDUFV1-DT, NDUFV2, NDUFV2-AS1, NDUFV3, NEAT1, NEBL, NECAB1, NECAB2, NECAB3, NECAP1, NECAP2, NECTIN1, NECTIN2, NECTIN3, NEDD1, NEDD4, NEDD4L,
NEDD8, NEDD8-MDP1, NEDD9, NEFM, NEGR1, NEIL1, NEIL2, NEIL3, NEK1, NEK10, NEK11, NEK2, NEK2-DT, NEK3, NEK4, NEK5, NEK6, NEK7, NEK8, NEK9, NELFA, NELFB, NELFCD, NELFE, NELL1,
NELL1-AS1, NELL2, NEMF, NEMP1, NEMP2, NEMP2-DT, NENF, NEO1, NEPRO-AS1, NES, NET1, NETO2, NEU1, NEU2, NEU3, NEU4, NEURL1, NEURL1B, NEURL2, NEURL3, NEURL4, NEUROD1, NEUROD4, NEUROG1, NEUROG2,
NEUROG2-AS1, NEUROG3, NEXN-AS1, NF1, NF2, NFAM1, NFASC, NFAT5, NFATC1, NFATC2, NFATC2IP, NFATC3, NFATC4, NFE2, NFE2L1, NFE2L1-DT, NFE2L2, NFE2L3, NFE4, NFIA, NFIA-AS1, NFIB, NFIB-AS1, NFIC, NFIL3,
NFIX, NFKB1, NFKB2, NFKBIA, NFKBIB, NFKBID, NFKBIE, NFKBIL1, NFKBIZ, NFRKB, NFS1, NFU1, NFX1, NFYA, NFYB, NFYC, NGDN, NGEF, NGF, NGFR, NGLY1, NGRN, NHEJ1, NHERF1, NHERF2,
NHLRC1, NHLRC2, NHLRC3, NHLRC4, NHP2, NHS, NHSL1, NHSL2, NHSL3, NIBAN1, NIBAN2, NIBAN3, NICN1, NICOL1, NID1, NID2, NIF3L1, NIFK, NIFK-AS1, NIM1K, NIN, NINJ1, NINJ2, NINJ2-AS1, NIP7,
NIPA1, NIPA2, NIPAL1, NIPAL2, NIPAL3, NIPBL, NIPSNAP1, NIPSNAP2, NIPSNAP3A, NISCH, NIT1, NIT2, NKAIN1, NKAIN2, NKAIN4, NKAP, NKAPD1, NKAPP1, NKD1, NKD2, NKG7, NKILA, NKIRAS1, NKIRAS2, NKPD1,
NKRF, NKTR, NKX2-1, NKX2-2, NKX2-8, NKX3-1, NKX3-2, NKX6-1, NKX6-3, NLE1, NLGN1, NLGN1-AS1, NLGN2, NLK, NLN, NLRC3, NLRC4, NLRC5, NLRP1, NLRP12, NLRP2, NLRP3, NLRX1, NMB, NMBR,
NMD3, NME1, NME1-NME2, NME2, NME6, NME7, NME9, NMNAT1, NMNAT2, NMNAT3, NMRAL1, NMRK1, NMRK2, NMT1, NMT2, NNAT, NNMT, NNT, NOA1, NOB1, NOBOX, NOC2L, NOC2LP1, NOC3L, NOC4L,
NOCT, NOD1, NOD2, NODAL, NOG, NOL10, NOL11, NOL12, NOL3, NOL4, NOL4L, NOL4L-DT, NOL6, NOL7, NOL8, NOL9, NOLC1, NOM1, NOMO2, NOMO3, NONO, NOP10, NOP14, NOP16, NOP2,
NOP35P1, NOP53, NOP56, NOP58, NOP9, NOPCHAP1, NORAD, NOS1AP, NOS2, NOS3, NOSIP, NOTCH1, NOTCH2, NOTCH2NLA, NOTUM, NOX3, NOX4, NOX5, NOXA1, NOXO1, NPAS1, NPAS2, NPAS3, NPAS4, NPAT,
NPC1, NPC1L1, NPC2, NPDC1, NPEPPS, NPEPPSP1, NPFFR1, NPHP1, NPHP3, NPHP3-ACAD11, NPHP3-AS1, NPHP4, NPHS1, NPHS2, NPIPB2, NPL, NPLOC4, NPM1, NPM2, NPM3, NPNT, NPPA-AS1, NPPB, NPR1, NPR3,
NPRL2, NPRL3, NPS, NPSR1-AS1, NPTN, NPTX1, NPTX2, NPTXR, NPVF, NPW, NPY1R, NQO1, NQO1-DT, NQO2, NQO2-AS1, NR0B2, NR1D1, NR1D2, NR1H2, NR1H3, NR1I3, NR2C1, NR2C2, NR2E1, NR2F1,
NR2F1-AS1, NR2F2, NR2F2-AS1, NR2F6, NR3C1, NR3C2, NR4A1, NR4A2, NR4A3, NR5A1, NR5A2, NR6A1, NRAD1, NRARP, NRAS, NRAV, NRBF2, NRBP1, NRBP2, NRCAM, NRDC, NRDE2, NREP, NREPP2, NRF1,
NRG1, NRG4, NRGN, NRIP1, NRIP3, NRIP3-DT, NRL, NRM, NRN1, NRN1L, NRP1, NRP2, NRROS, NRSN2, NRSN2-AS1, NRXN1, NRXN2, NSA2, NSD1, NSD2, NSD3, NSDHL, NSFL1C, NSG1, NSG2,
NSL1, NSMAF, NSMCE1, NSMCE1-DT, NSMCE2, NSMCE3, NSMCE4A, NSMF, NSRP1, NSUN2, NSUN3, NSUN4, NSUN5, NSUN6, NT5C, NT5C1A, NT5C1B, NT5C2, NT5C3A, NT5DC1, NT5DC2, NT5DC3, NT5E, NT5M, NTAN1,
NTAN1P3, NTAQ1, NTF3, NTHL1, NTM, NTM-AS2, NTMT1, NTMT2, NTN1, NTN4, NTNG1, NTNG2, NTPCR, NTRAS, NTRK1, NTRK2, NTRK3, NTS, NTSR1, NUAK1, NUAK2, NUB1, NUBP1, NUBP2, NUBPL,
NUCB1, NUCB2, NUCKS1, NUCLEOLIN, NUDC, NUDCD1, NUDCD2, NUDCD3, NUDT1, NUDT13, NUDT14, NUDT15, NUDT16, NUDT16-DT, NUDT16L1, NUDT17, NUDT18, NUDT19, NUDT2, NUDT21, NUDT22, NUDT3, NUDT4, NUDT5, NUDT6,
NUDT7, NUDT8, NUDT9, NUF2, NUFIP1, NUFIP2, NUMA1, NUMBL, NUP107, NUP133, NUP153, NUP155, NUP160, NUP188, NUP205, NUP210, NUP210L, NUP214, NUP35, NUP37, NUP42, NUP43, NUP50, NUP50-DT, NUP54,
NUP58, NUP62, NUP85, NUP88, NUP93, NUP93-DT, NUP98, NUPR1, NUPR2, NUS1, NUSAP1, NUTF2, NUTM1, NUTM2A-AS1, NUTM2B-AS1, NVL, NWD1, NXF1, NXF3, NXN, NXPE3, NXPH1, NXPH2, NXPH3, NXPH4,
NXT1, NXT2, NYAP1, NYAP2, OAF, OARD1, OAS1, OAS2, OAS3, OASL, OAT, OAZ1, OAZ2, OAZ3, OBI1, OBI1-AS1, OBP2B, OBSCN, OBSCN-AS1, OBSL1, OCEL1, OCIAD1, OCIAD2, OCLN, OCRL,
OCSTAMP, ODAD1, ODAD2, ODAD3, ODAD4, ODC1, ODF2, ODF2L, ODR4, OFD1, OGA, OGDH, OGDHL, OGFOD1, OGFOD2, OGFOD3, OGFR, OGFR-AS1, OGFRL1, OGG1, OGT, OIP5, OIP5-AS1, OLA1, OLA1P2,
OLFM1, OLFM2, OLFM3, OLFML2B, OLFML3, OLIG1, OLIG3, OLMALINC, OLR1, OMA1, OMP, ONECUT1, ONECUT2, ONECUT3, OOEP, OOEP-AS1, OPA1, OPA3, OPHN1, OPLAH, OPN3, OPN5, OPRK1, OPRL1, OPRM1,
OPTN, OR10G4, OR10T1P, OR13A1, OR13C2, OR1M1, OR2AI1P, OR2F1, OR4F13P, OR4K2, OR52L1, OR56B3P, OR5AK2, OR5BE1P, OR6K2, OR7E14P, ORAI1, ORAI2, ORAI3, ORC1, ORC2, ORC3, ORC4, ORC5, ORC6,
ORM1, ORM2, ORMDL1, ORMDL2, ORMDL3, OS9, OSBP2, OSBPL10, OSBPL11, OSBPL1A, OSBPL3, OSBPL5, OSBPL6, OSBPL7, OSBPL8, OSBPL9, OSCAR, OSCP1, OSER1, OSER1-DT, OSGEP, OSGEPL1, OSGEPL1-AS1, OSGIN1, OSGIN2,
OSM, OSMR, OSR1, OSR2, OST4, OSTF1, OSTM1, OTOAP1, OTOP1, OTOP2, OTUB1, OTUB2, OTUD1, OTUD3, OTUD4, OTUD5, OTUD6B, OTUD6B-AS1, OTUD7A, OTUD7B, OTULIN, OTULIN-DT, OTULINL, OTX1, OTX2,
OVCA2, OVGP1, OVOL1, OVOL1-AS1, OVOL2, OXA1L, OXA1L-DT, OXCT1, OXGR1, OXLD1, OXNAD1, OXR1, OXSM, OXSR1, OXT, P2RX1, P2RX2, P2RX4, P2RX5, P2RX5-TAX1BP3, P2RX6, P2RX7, P2RY14, P2RY2, P2RY6,
P2RY8, P3H1, P3H2-AS1, P3H3, P3H4, P3R3URF, P3R3URF-PIK3R3, P4HA1, P4HA2, P4HA3, P4HB, P4HTM, PA2G4, PAAF1, PABIR1, PABIR2, PABPC1, PABPC1L, PABPC4, PABPC4L, PABPN1, PACC1, PACRG, PACRG-AS2, PACRGL,
PACS1, PACS2, PACSIN1, PACSIN2, PACSIN3, PADI1, PADI2, PAF1, PAFAH1B1, PAFAH1B2, PAFAH1B3, PAFAH2, PAG1, PAGR1, PAH, PAICS, PAIP1, PAIP2, PAK1, PAK1IP1, PAK2, PAK3, PAK4, PAK6-AS1, PALB2,
PALD1, PALLD, PALM, PALM2, PALM2AKAP2, PALM3, PALMD, PALS1, PALS2, PAM, PAM16, PAN2, PAN3, PANK1, PANK1-AS1, PANK2, PANK3, PANK3P1, PANK4, PANO1, PANX1, PANX2, PAOX, PAPLN, PAPOLA,
PAPOLB, PAPOLG, PAPPA, PAPSS1, PAQR3, PAQR4, PAQR5-DT, PAQR7, PAQR8, PAQR9, PAQR9-AS1, PARAIL, PARD3, PARD6A, PARD6B, PARG, PARGP1, PARK7, PARL, PARM1, PARN, PARP1, PARP10, PARP11, PARP12,
PARP14, PARP16, PARP1P1, PARP2, PARP3, PARP6, PARP8, PARP9, PARPBP, PARS2, PART1, PARVA, PARVB, PARVG, PASK, PATJ, PATL1, PATL1-DT, PATL2, PATZ1, PAWR, PAWRP1, PAX2, PAX3, PAX5,
PAX6, PAX8, PAX8-AS1, PAX9, PAXBP1, PAXBP1-AS1, PAXIP1, PAXIP1-DT, PBDC1, PBK, PBLD, PBRM1, PBX1, PBX1-AS1, PBX2, PBX3, PC, PCARE, PCAT19, PCAT7, PCBD1, PCBD2, PCBP1, PCBP1-AS1, PCBP2,
PCBP3, PCBP4, PCCA, PCCB, PCDH1, PCDH10-DT, PCDH12, PCDH15, PCDH17, PCDH18, PCDH19, PCDH7, PCDH9, PCDHA1, PCDHB2, PCDHGA8, PCDHGB7, PCDHGC3, PCDHGC4, PCED1A, PCED1B, PCED1B-AS1, PCF11, PCGF1, PCGF2,
PCGF3, PCGF3-AS1, PCGF5, PCID2, PCIF1, PCK1, PCK2, PCLAF, PCLO, PCM1, PCMT1, PCMTD1, PCMTD2, PCNA, PCNP, PCNT, PCNX1, PCNX2, PCNX3, PCNX4, PCNX4-DT, PCOLCE, PCOLCE-AS1, PCOLCE2, PCP4,
PCSK1, PCSK4, PCSK5, PCSK6, PCSK7, PCSK9, PCTP, PCYOX1, PCYOX1L, PCYT1A, PCYT1B, PCYT2, PDAP1, PDCD1, PDCD10, PDCD11, PDCD2, PDCD2L, PDCD4, PDCD5, PDCD6, PDCD6IP, PDCD6IPP2, PDCD7, PDCL,
PDCL3, PDE11A, PDE11A-AS1, PDE1B, PDE1C, PDE2A, PDE2A-AS1, PDE3A, PDE4A, PDE4B, PDE4C, PDE4D, PDE4D-AS1, PDE4DIP, PDE4DIPP6, PDE5A, PDE6B, PDE6D, PDE6G, PDE7A, PDE7B-AS1, PDE8A, PDE8B, PDE9A, PDF,
PDGFA, PDGFA-DT, PDGFB, PDGFC, PDGFD, PDGFRA, PDGFRB, PDGFRL, PDHA1, PDHB, PDHX, PDIA2, PDIA3, PDIA4, PDIA5, PDIA6, PDIK1L, PDK1, PDK2, PDK3, PDK4, PDLIM1, PDLIM2, PDLIM3, PDLIM5,
PDLIM7, PDP1, PDP2, PDPK1, PDPN, PDPR, PDPR2P, PDRG1, PDS5A, PDS5B, PDSS1, PDSS2, PDXDC1, PDXDC2P, PDXDC2P-NPIPB14P, PDXK, PDXP, PDXP-DT, PDYN-AS1, PDZD11, PDZD2, PDZD7, PDZD8, PDZD9, PDZK1,
PDZRN3, PDZRN4, PEAK1, PEAK3, PEBP1, PEBP4, PECAM1, PECR, PEDS1, PEDS1-UBE2V1, PEF1, PEG10, PELATON, PELI1, PELI2, PELI3, PELO-AS1, PELP1, PELP1-DT, PEMT, PENK, PENK-AS1, PEPD, PER1, PER2,
PER3, PERM1, PERP, PES1, PET100, PET117, PEX1, PEX10, PEX11A, PEX11B, PEX11G, PEX12, PEX13, PEX14, PEX16, PEX19, PEX2, PEX26, PEX3, PEX39, PEX5, PEX5L, PEX6, PEX7, PFAS,
PFDN1, PFDN2, PFDN4, PFDN5, PFDN6, PFKFB1, PFKFB2, PFKFB3, PFKFB3-AS1, PFKFB4, PFKL, PFKM, PFKP, PFN1, PFN2, PFN4, PGAM1, PGAM5, PGAP1, PGAP2, PGAP3, PGAP4, PGAP6, PGBD1, PGBD2,
PGBD4, PGBD5, PGC, PGCKA1, PGD, PGF, PGGHG, PGGT1B, PGK1, PGLS, PGLS-DT, PGLYRP2, PGM1, PGM2, PGM2L1, PGM3, PGM5, PGP, PGPEP1, PGPEP1L, PGRMC1, PGRMC2, PGS1, PHACTR1, PHACTR2,
PHACTR3, PHACTR4, PHAF1, PHAX, PHB1, PHB2, PHC1, PHC2, PHC3, PHETA1, PHETA2, PHF1, PHF10, PHF11, PHF12, PHF13, PHF14, PHF19, PHF2, PHF20, PHF20L1, PHF21A, PHF21B, PHF23, PHF24,
PHF3, PHF5A, PHF6, PHF7, PHF8, PHGDH, PHIP, PHKA2, PHKB, PHKG1, PHKG2, PHLDA1, PHLDA3, PHLDB1, PHLDB2, PHLDB3, PHLPP1, PHLPP2, PHOSPHO1, PHOSPHO2, PHOX2A, PHOX2B, PHPT1, PHRF1, PHTF1,
PHTF2, PHYH, PHYHIP, PHYKPL, PI16, PI4K2A, PI4K2B, PI4KA, PI4KAP1, PI4KAP2, PI4KB, PIAS1, PIAS2, PIAS3, PIAS4, PIBF1, PICALM, PICART1, PICK1, PIDD1, PIERCE1, PIERCE2, PIEZO1, PIEZO1-AS1, PIEZO2,
PIF1, PIGA, PIGB, PIGBOS1, PIGC, PIGF, PIGG, PIGH, PIGK, PIGL, PIGM, PIGN, PIGO, PIGO-AS1, PIGP, PIGQ, PIGS, PIGT, PIGU, PIGV, PIGW, PIGX, PIGZ, PIH1D1, PIH1D2,
PIK3AP1, PIK3C2A, PIK3C2B, PIK3C3, PIK3CA, PIK3CA-DT, PIK3CB, PIK3CD, PIK3CD-AS1, PIK3CD-AS2, PIK3CG, PIK3IP1, PIK3R1, PIK3R2, PIK3R3, PIK3R5, PIK3R5-DT, PIKFYVE, PILRA, PILRB, PIM1, PIM2, PIM3, PIMREG, PIN1,
PIN1-DT, PIN4, PINK1, PINX1, PIP4K2A, PIP4K2B, PIP4K2C, PIP4P1, PIP4P2, PIP5K1A, PIP5K1B, PIP5K1C, PIP5KL1, PIPOX, PISD, PITHD1, PITPNA, PITPNA-AS1, PITPNB, PITPNC1, PITPNM1, PITPNM3, PITRM1, PITX1, PITX1-AS1,
PITX2, PITX3, PIWIL2, PIWIL4, PJA1, PJA2, PJVK, PKD1, PKD1L2, PKD1P2, PKD1P6, PKD2, PKD2L2, PKDCC, PKHD1L1, PKIA, PKIB, PKLR, PKM, PKMP3, PKMYT1, PKN1, PKN2, PKN2-AS1, PKN3,
PKNOX1, PKNOX2, PKNOX2-DT, PKP1, PKP2, PKP3, PKP4, PKP4-AS1, PLA1A, PLA2G12A, PLA2G15, PLA2G1B, PLA2G2C, PLA2G2E, PLA2G3, PLA2G4C, PLA2G4D, PLA2G4E-AS1, PLA2G6, PLAA, PLAAT1, PLAAT3, PLAAT4, PLAAT5, PLAC8,
PLAG1, PLAG1P1, PLAGL1, PLAGL2, PLAT, PLAU, PLAUR, PLB1, PLBD2, PLCB2, PLCB3, PLCB4, PLCD1, PLCD3, PLCG1, PLCG1-AS1, PLCH1, PLCL1, PLCL2, PLCXD1, PLCXD2, PLD1, PLD2, PLD3, PLD5,
PLD6, PLEC, PLEK, PLEK2, PLEKHA2, PLEKHA3, PLEKHA4, PLEKHA5, PLEKHA6, PLEKHA7, PLEKHA8, PLEKHA8P1, PLEKHB1, PLEKHB2, PLEKHD1, PLEKHF1, PLEKHF2, PLEKHG1, PLEKHG2, PLEKHG3, PLEKHG4, PLEKHG4B, PLEKHG5, PLEKHG6, PLEKHH1,
PLEKHH2, PLEKHH3, PLEKHJ1, PLEKHM1, PLEKHM1P1, PLEKHM2, PLEKHM3, PLEKHN1, PLEKHO1, PLEKHO2, PLG, PLGRKT, PLIN1, PLIN2, PLIN3, PLIN4, PLIN5, PLK1, PLK2, PLK3, PLK4, PLK5, PLLP, PLOD1, PLOD2,
PLOD3, PLP2, PLPBP, PLPP1, PLPP2, PLPP3, PLPP5, PLPP6, PLPPR1, PLPPR2, PLPPR3, PLPPR5, PLPPR5-AS1, PLRG1, PLS1, PLSCR1, PLSCR2, PLSCR3, PLSCR4, PLSCR5, PLTP, PLVAP, PLXDC1, PLXNA2, PLXNA3,
PLXNB1, PLXNB2, PLXNB3, PLXNC1, PLXNC1-AS1, PLXND1, PM20D2, PMAIP1, PMEL, PMEPA1, PMF1, PMF1-BGLAP, PMFBP1, PML, PMM1, PMP22, PMPCA, PMPCB, PMS1, PMS2, PMS2CL, PMS2P3, PMS2P4, PMS2P7, PMVK,
PNISR, PNKD, PNKP, PNLDC1, PNMA1, PNMA2, PNMA3, PNMA5, PNMA8C, PNMT, PNN, PNO1, PNP, PNPLA1, PNPLA2, PNPLA3, PNPLA6, PNPLA7, PNPLA8, PNPO, PNPT1, PNRC1, PNRC1-DT, PNRC2, POC1A,
POC1B-GALNT4, POC5, PODN, PODNL1, PODXL, PODXL2, POFUT1, POFUT2, POFUT3, POFUT4, POGK, POGLUT1, POGLUT2, POGLUT3, POGZ, POLA1, POLA2, POLB, POLD1, POLD2, POLD3, POLD4, POLDIP2, POLDIP3, POLE,
POLE2, POLE3, POLE4, POLE4P1, POLG, POLG-DT, POLG2, POLH, POLI, POLK, POLL, POLM, POLN, POLQ, POLR1A, POLR1B, POLR1C, POLR1E, POLR1F, POLR1G, POLR1H, POLR1HASP, POLR2B, POLR2C, POLR2D,
POLR2E, POLR2F, POLR2F-AS1, POLR2G, POLR2H, POLR2I, POLR2J, POLR2J3-UPK3BL2, POLR2J4, POLR2K, POLR2L, POLR2M, POLR3A, POLR3B, POLR3C, POLR3D, POLR3E, POLR3F, POLR3G, POLR3GL, POLR3H, POLR3K, POLRMT, POLRMTP1, POM121,
POM121C, POMC, POMGNT1, POMGNT2, POMK, POMP, POMT1, POMT2, POMZP3, PON1, PON2, PON3, POP1, POP4, POP5, POP7, POPDC1, POPDC1-AS1, POPDC2, POR, PORCN, PORCN-DT, POT1, POTEA, POTEF,
POU2AF1, POU2AF3, POU2F1, POU2F2, POU3F1, POU3F2, POU4F1, POU4F3, POU6F1, POU6F2, PPA1, PPA2, PPAN, PPAN-P2RY11, PPARA, PPARD, PPARG, PPARGC1A, PPARGC1B, PPAT, PPBPP2, PPCDC, PPCS, PPDPF, PPEF1,
PPFIA1, PPFIA2, PPFIA3, PPFIA4, PPFIBP1, PPFIBP2, PPHLN1, PPIA, PPIAP51, PPIAP68, PPIB, PPIC, PPID, PPIE, PPIEL, PPIF, PPIG, PPIH, PPIL1, PPIL2, PPIL3, PPIL4, PPIL6, PPIP5K2, PPL,
PPM1A, PPM1B, PPM1D, PPM1E, PPM1F, PPM1G, PPM1H, PPM1J, PPM1K, PPM1K-DT, PPM1L, PPM1M, PPM1N, PPME1, PPOX, PPP1CA, PPP1CB, PPP1CC, PPP1R10, PPP1R11, PPP1R12A, PPP1R12A-AS1, PPP1R12B, PPP1R12C, PPP1R13B
